septin cytoskeleton organization (GO:0032185)
Mus musculus, miEAA, GO Annotations indirect mature

microRNAs (4):
- mmu-miR-1843a-5p
- mmu-miR-3064-5p
- mmu-miR-3085-3p
- mmu-miR-505-5p
